# Mesenchymal Stem Cell Muscle CL:0000134

Organism: Mus musculus
Source: Enrichr library Tabula Muris
Set type: marker genes of a cell type
Resource: https://tabula-muris.ds.czbiohub.org/

Genes (91):
- Lrrn4cl (LRRN4 C-terminal like)
- Htra1 (HtrA serine peptidase 1)
- Rnase4 (ribonuclease, RNase A family 4)
- Ogn (osteoglycin)
- Igfbp6 (insulin-like growth factor binding protein 6)
- Podn (podocan)
- C3 (complement component 3)
- Adamts2 (ADAM metallopeptidase with thrombospondin type 1 motif 2)
- Fstl1 (follistatin-like 1)
- Fbln2 (fibulin 2)
- Col5a3 (collagen, type V, alpha 3)
- Ndn (necdin, MAGE family member)
- Dcn (decorin)
- Col14a1 (collagen, type XIV, alpha 1)
- Sod3 (superoxide dismutase 3, extracellular)
- Cd34 (CD34 antigen)
- Serpinf1 (serine (or cysteine) peptidase inhibitor, clade F, member 1)
- Itga11 (integrin alpha 11)
- Mmp14 (matrix metallopeptidase 14 (membrane-inserted))
- Entpd2 (ectonucleoside triphosphate diphosphohydrolase 2)
- Thbs3 (thrombospondin 3)
- Cadm3 (cell adhesion molecule 3)
- Apod (apolipoprotein D)
- Dpysl3 (dihydropyrimidinase-like 3)
- Dpep1 (dipeptidase 1)
- Clec3b (C-type lectin domain family 3, member b)
- Ecm2 (extracellular matrix protein 2, female organ and adipocyte specific)
- Cygb (cytoglobin)
- C1s1 (complement component 1, s subcomponent 1)
- Mmp2 (matrix metallopeptidase 2)
- Ecm1 (extracellular matrix protein 1)
- Scn7a (sodium channel, voltage-gated, type VII, alpha)
- Fn1 (fibronectin 1)
- Vasn (vasorin)
- Col6a3 (collagen, type VI, alpha 3)
- Dnm1 (dynamin 1)
- Qpct (glutaminyl-peptide cyclotransferase (glutaminyl cyclase))
- Ifi211 (interferon activated gene 211)
- Aspn (asporin)
- Axl (AXL receptor tyrosine kinase)
- Myoc (myocilin)
- Cd248 (CD248 antigen, endosialin)
- Slit3 (slit guidance ligand 3)
- Fgl2 (fibrinogen-like protein 2)
- Col6a2 (collagen, type VI, alpha 2)
- Ccl11 (C-C motif chemokine ligand 11)
- Lama4 (laminin, alpha 4)
- Adamts5 (ADAM metallopeptidase with thrombospondin type 1 motif 5)
- Nid1 (nidogen 1)
- Gsn (gelsolin)
- Scara5 (scavenger receptor class A, member 5)
- F3 (coagulation factor III, tissue factor)
- Lamb1 (laminin B1)
- Pdgfra (platelet derived growth factor receptor, alpha polypeptide)
- Rarres2 (retinoic acid receptor responder (tazarotene induced) 2)
- Fap (fibroblast activation protein)
- Pcsk6 (proprotein convertase subtilisin/kexin type 6)
- Ctsk (cathepsin K)
- Oaf (out at first homolog)
- Lbp (lipopolysaccharide binding protein)
- Sdc2 (syndecan 2)
- Abi3bp (ABI family member 3 binding protein)
- Islr (immunoglobulin superfamily containing leucine-rich repeat)
- Angptl1 (angiopoietin-like 1)
- Smoc2 (SPARC related modular calcium binding 2)
- Fbln5 (fibulin 5)
- Ugdh (UDP-glucose dehydrogenase)
- Vcan (versican)
- Col5a2 (collagen, type V, alpha 2)
- Fndc1 (fibronectin type III domain containing 1)
- Ebf2 (early B cell factor 2)
- Dclk1 (doublecortin-like kinase 1)
- Mgst1 (microsomal glutathione S-transferase 1)
- Aebp1 (AE binding protein 1)
- Fbn1 (fibrillin 1)
- Col3a1 (collagen, type III, alpha 1)
- Pcolce (procollagen C-endopeptidase enhancer protein)
- Lum (lumican)
- Col1a2 (collagen, type I, alpha 2)
- Steap3 (STEAP family member 3)
- Srpx (sushi-repeat-containing protein)
- Nupr1 (nuclear protein transcription regulator 1)
- Igf1 (insulin-like growth factor 1)
- Col1a1 (collagen, type I, alpha 1)
- Lrp1 (low density lipoprotein receptor-related protein 1)
- C1qtnf1 (C1q and tumor necrosis factor related protein 1)
- Abca9 (ATP-binding cassette, sub-family A member 9)
- Sema3c (sema domain, immunoglobulin domain (Ig), short basic domain, secreted, (semaphorin) 3C)
- Tnxb (tenascin XB)
- Col6a1 (collagen, type VI, alpha 1)
- Mfap5 (microfibrillar associated protein 5)
